# ces-1 (C2H2-type domain-containing protein)

Organism: Caenorhabditis elegans
Source: TFLink, small- and large-scale evidence

Targets (1855):
aakb-1, aakg-2, aars-1, aat-3, aatf-1, abcf-1, abhd-11.2, abhd-12, abhd-5.2, abi-1, abtm-1, abts-1, acc-1, ace-2, acin-1, acl-1, acl-6, acly-1, aco-1, aco-2, acr-12, acr-15, acs-19, acs-21, acs-6,
act-1, act-2, act-3, acy-1, ada-2, add-1, adm-2, adm-4, adpr-1, aex-6, agef-1, agl-1, ags-3, agt-2, aha-1, ahsa-1, ain-1, aip-1, aipl-1, air-2, ajm-1, aka-1, akap-1, akap-17A, akir-1,
akt-2, aldo-1, alg-2, alg-5, algn-11, algn-13, algn-14, algn-5, algn-6, alh-6, alh-9, ama-1, anc-1, apa-2, apb-1, apg-1, apl-1, apm-3, aps-1, aps-2, aps-3, apt-9, aptf-1, apy-1, aqp-9,
arf-1, arf-5, arf-6, ari-1.1, ark-1, arle-14, arp-1, arp-11, arrd-15, arrd-19, arrd-22, arrd-26, arrd-4, arv-1, arx-2, arx-3, arx-4, arx-5, arx-7, asb-2, asg-1, asg-2, ash-2, aspm-1, ast-1,
atad-3, atfs-1, atg-16.1, atg-16.2, atg-18, atg-3, atgp-1, atgp-2, athp-1, atm-1, atp-1, atp-3, atp-4, attf-2, attf-3, attf-5, atx-2, ave-1, avr-14, bag-1, bath-10, bath-25, bath-36, bath-38, bath-39,
bath-42, bcl-7, ben-1, bet-2, bir-1, bli-4, bli-6, blos-8, bmk-1, bmy-1, bra-1, bra-2, brc-1, brc-2, brd-1, bre-5, btb-14, btbd-10, btf-1, bub-1, bud-31, C51G7.5, cab-1, cacn-1, cah-1,
cah-3, cah-4, cah-5, cal-4, cal-7, calf-1, calm-1, cam-1, cank-26, cap-1, cap-2, car-1, cash-1, casy-1, cav-2, cbp-1, ccar-1, ccch-3, cccp-1, ccdc-149, ccdc-47, ccm-3, ccnk-1, cct-1, cct-5,
cct-6, cct-7, cct-8, ccz-1, cdc-14, cdc-37, cdc-48.1, cdc-6, cdc-73, cdf-1, cdgs-1, cdh-4, cdh-8, cdk-1, cdk-11.2, cdk-12, cdk-4, cdk-5, cdk-7, cdk-8, cdk-9, cdka-1, cdkr-3, cdl-1, cdr-6,
cebp-1, cebp-2, cec-10, cec-5, ceclc-5, ced-5, ced-9, cee-1, ceh-24, ceh-38, ceh-54, ceh-58, ceh-88, ceh-89, ceh-9, ceh-93, cel-1, cept-2, cest-26, cey-2, cey-4, cfim-1, cfim-2, cgh-1, chch-3,
chd-7, chdp-1, che-12, chin-1, chmp-7, chn-1, chp-1, cic-1, cids-2, cima-1, cJTB-like, cka-2, ckb-4, cki-2, cla-1, cle-1, clec-103, clec-104, clec-126, clec-160, clec-164, clec-53, clec-87, clh-5, clic-1,
clip-1, clp-2, clp-4, clpp-1, cls-2, clsp-1, clu-1, cmk-1, cnb-1, cnk-1, cnt-1, coa-1, coa-5, cogc-2, cogc-8, coh-1, coh-3, col-157, col-185, col-2, col-38, col-55, col-63, col-71, col-72,
col-8, com-1, copb-2, cope-1, copg-1, copz-1, cox-10, cox-11, cox-14, cox-4, cox-5A, cox-5B, cox-6A, cox-6B, cpf-1, cpf-2, cpi-2, cpn-3, cpna-5, cpsf-1, cpt-1, crh-1, crh-2, cri-3, crn-1,
crt-1, csb-1, csc-1, csn-1, ctf-4, ctr-9, cts-1, cua-1, cul-4, cup-14, cup-2, cup-5, cutl-26, cwc-15, cwn-2, cyb-1, cyc-1, cyc-2.1, cyn-1, cyn-10, cyn-11, cyn-12, cyn-3, cyn-4, cyn-7,
cyn-8, cyp-25A4, cyp-33B1, cytb-5.1, czw-1, dad-1, daf-1, daf-15, daf-16, daf-18, daf-19, daf-31, daf-41, dagl-2, dao-5, dars-1, dbt-1, dcaf-1, dcap-1, dcn-1, dcp-66, ddp-1, ddr-2, ddx-17, ddx-23,
dhhc-10, dhhc-14, dhhc-4, dhhc-7, dhhc-9, did-2, die-1, din-1, disl-2, dlat-2, dlc-1, dld-1, dli-1, dlk-1, dma-1, dmsr-2, dna-2, dnc-1, dnc-2, dnc-4, dnj-1, dnj-10, dnj-11, dnj-12, dnj-13,
dnj-14, dnj-16, dnj-19, dnj-22, dnj-25, dnj-28, dnj-29, dnj-8, dnj-9, dnpp-1, dnsn-1, dog-1, dohh-1, dop-4, dot-1.1, dpf-3, dpff-1, dph-2, dpm-3, dpy-22, dpy-23, dpy-26, dpy-27, drap-1, drr-2,
dscc-1, dsh-2, dus-2, dyrb-1, dys-1, eak-7, ears-2, eat-16, eat-18, eat-6, ech-2, ech-4, ech-5, edc-4, eea-1, eef-1A.1, eef-1B.1, eef-1B.2, eef-1G, eef-2, eel-1, efl-1, efr-3, eftu-2, egg-5,
egl-19, egl-21, egl-27, egl-3, egl-30, egl-4, egl-47, egl-5, egli-1, ego-2, ehbp-1, ehn-3, ehs-1, eif-1, eif-2A, eif-2Bbeta, eif-2Bdelta, eif-2Bepsilon, eif-2Bgamma, eif-2gamma, eif-3.B, eif-3.C, eif-3.E, eif-3.H, eif-3.I,
eif-3.J, eif-6, ekl-1, ekl-4, ekl-5, elks-1, elo-2, elpc-4, emb-1, emb-27, emb-4, emb-5, emc-6, enpl-1, enu-3.1, eor-2, epc-1, epg-2, epg-8, epn-1, ept-1, ercc-1, erd-2.2, erfa-3, ergi-3,
erh-1, ero-1, erp-44.1, ess-2, etr-1, ets-6, eva-1, evl-14, exoc-8, exos-2, exos-3, exos-4.1, exos-8, exos-9, fahd-1, famh-161, fan-1, farl-11, fars-1, fars-3, fat-3, fat-4, fau-1, fbxa-10, fbxa-125,
fbxa-137, fbxa-141, fbxa-153, fbxa-3, fbxa-63, fbxa-84, fbxa-90, fbxb-58, fbxb-85, fbxc-19, fbxc-23, fbxc-33, fbxc-44, fbxc-58, fcd-2, fce-2, fem-2, fib-1, fic-1, fipp-1, fipr-17, fkb-2, fkb-6, fkb-7, FKBP-2,
fkh-9, flcn-1, fld-1, flp-1, flp-18, flp-22, fmi-1, fmil-1, fnta-1, fox-1, frg-1, frpr-14, frpr-5, ftt-2, fust-1, fut-8, fzy-1, gap-1, gar-2, gars-1, gasr-8, gbas-1, gbb-2, gbf-1, gcc-1,
gcn-1, gcn-2, gcna-1, gcst-1, gcy-33, gcy-6, gei-6, gex-3, gfi-3, gfl-1, gfm-1, gid-8, gkow-1, glb-18, glb-24, glb-33, glc-2, glit-1, glr-1, glr-2, glr-5, glr-6, GluClX, gly-7, gly-9,
gmn-1, gmps-1, gna-1, gob-1, gop-1, gopc-1, gpa-9, gpap-1, gpb-2, gpcp-1, gpi-1, gpr-1, gpr-2, gras-1, grk-1, grk-2, grl-11, grp-1, gsa-1, gsp-2, gss-1, gst-27, gst-30, gta-1, gtf-2E2,
gtf-2H3, gtsf-1, gut-2, hach-1, haf-3, haf-6, haf-7, ham-3, har-1, hat-1, hcp-3, hcp-6, hel-1, heri-1, hex-3, hgap-1, hgap-2, hhat-1, hid-1, hif-1, him-17, him-19, hinf-1, hint-3, hip-1,
hira-1, his-1, his-2, his-24, his-3, his-35, his-41, his-48, his-71, hlh-11, hlh-15, hlh-30, hlh-34, hmg-1.2, hmg-11, hmg-20, hmg-4, hmg-6, hmgr-1, hmgs-1, hmp-1, hmr-1, hot-1, hot-4, hpo-29,
hpo-35, hpo-9, hrpa-1, hrpf-2, hrpk-1, hrpu-1, hrpu-2, hsp-1, hsp-110, hsp-16.2, hsp-16.41, hsp-3, hsp-6, hsp-60, hsp-90, hsr-9, hst-1, hst-2, hst-3.2, hst-6, htz-1, hum-5, hut-1, hxk-2, hxk-3,
hyls-1, iars-1, icd-1, icd-2, icmt-1, idhg-1, ifet-1, iff-1, iff-2, ift-43, ify-1, ile-2, ilkp-1, ima-2, ima-3, imb-1, imb-2, imb-3, immp-1, immt-1, imp-2, impt-1, ins-39, ints-1, ints-2,
ints-4, ints-6, ints-9, inx, inx-1, inx-19, ipgm-1, ipla-2, ipla-3, ipla-6, ipp-5, ippk-1, ire-1, irk-3, islo-1, isp-1, isw-1, isy-1, itsn-1, ivns-1, jkk-1, jmjd-1.2, jmjd-4, jnk-1, jph-1,
jtr-1, jun-1, kars-1, kat-1, kbp-3, kbp-4, kcc-2, kcnl-2, kdin-1, kel-1, kel-3, kin-1, kin-14, kin-20, kin-29, kin-3, kin-4, klc-1, klc-2, kle-2, klp-11, klp-16, klp-18, klp-19, klp-20,
knl-2, knl-3, krr-1, lad-2, larp-1, lbp-4, ldh-1, ldp-1, lec-1, lec-3, lem-2, lem-3, lem-4, let-268, let-391, let-607, let-630, let-70, let-716, let-754, let-858, lev-8, lev-9, lex-1, lfi-1,
lgc-31, lgc-46, lgc-51, lgc-52, lgc-55, lge-1, lgg-2, lgg-3, lgl-1, lid-1, lig-4, lim-9, lin-13, lin-17, lin-18, lin-23, lin-24, lin-25, lin-28, lin-35, lin-36, lin-38, lin-40, lin-46, lin-5,
lin-53, lin-54, lin-59, lin-61, lin-66, lin-7, lin-9, lir-3, lit-1, lmd-2, lmd-3, lmp-1, lnp-1, lntl-1, lpd-2, lpd-3, lpd-5, lpd-6, lpd-7, lpd-9, lrch-1, lrk-1, lron-11, lron-13, lron-3,
lron-5, lsm-1, lsm-4, lsm-6, lsm-7, lst-4, lst-5, lst-6, lsy-13, mab-20, maco-1, madd-4, madf-10, madf-11, maea-1, mafr-1, mag-1, magi-1, mai-2, mak-2, malt-1, mam-2, mans-3, maph-9, marb-1,
marc-6, mars-1, math-33, mbf-1, mbk-1, mbk-2, mccc-1, mcd-1, mcm-10, mcm-5, mcp-1, mcrs-1, mctp-1, mdf-1, mdf-2, mdl-1, mdt-1.2, mdt-18, mdt-19, mdt-22, mdt-26, mdt-6, mec-12, mec-6, mec-9,
mef-2, mek-1, mek-5, mekk-3, mel-26, mel-46, memb-1, mep-1, mes-2, mes-6, met-1, metl-1, metl-17, metl-2, mett-10, mev-1, mex-1, mfap-1, mfsd-6, mics-1, micu-1, mif-3, mif-4, mig-14, mig-17,
mig-22, mig-38, mig-5, misc-1, mix-1, miz-1, mlc-5, mlcd-1, mlk-1, mmab-1, mmcm-1, mnk, mnk-1, moag-4, mob-3, mog-1, mog-3, mog-4, mog-5, mogs-1, mom-1, mpdu-1, mppa-1, mppb-1, mpz-1,
mrck-1, mrg-1, mrpl-1, mrpl-12, mrpl-15, mrpl-16, mrpl-17, mrpl-19, mrpl-20, mrpl-23, mrpl-28, mrpl-34, mrpl-35, mrpl-37, mrpl-38, mrpl-39, mrpl-40, mrpl-45, mrpl-47, mrpl-49, mrpl-55, mrpl-9, mrps-10, mrps-14, mrps-15,
mrps-16, mrps-17, mrps-21, mrps-24, mrps-25, mrps-28, mrps-31, mrps-6, mrps-7, mrs-2, mrt-2, msa-1, msp-10, msra-1, mtcl-1, mtcu-2, mtm-3, mtm-5, mtm-6, mtm-9, mtq-2, mtss-1, mtx-1, mut-15, mut-7,
mxl-2, myrf-1, mys-1, nac-3, nap-1, nars-1, nas-10, nas-36, nasp-2, natb-1, natc-1, nbet-1, ncbp-1, ncr-1, ncs-2, ndc-80, ndk-1, nduf-2.2, nduf-6, nduf-7, nduf-9, ndx-6, ned-8, nefr-1, nep-26,
nfi-1, nfx-1, nfya-1, nfyc-1, nhl-2, nhr-1, nhr-14, nhr-188, nhr-190, nhr-203, nhr-207, nhr-228, nhr-255, nhr-3, nhr-32, nhr-40, nhr-47, nhr-48, nhr-49, nhr-58, nhr-59, nhr-87, nhx-5, nipi-3, nkb-3,
nlg-1, nlp-21, nlp-3, nlp-4, nlp-45, nlp-49, nlp-56, nmad-1, nmat-2, nmt-1, nmtn-1, nog-1, nol-10, nol-56, nol-58, nol-6, nola-3, nos-3, npp-12, npp-13, npp-14, npp-16, npp-18, npp-19, npp-20,
npp-22, npp-23, npp-24, npp-25, npp-3, npp-6, npp-7, npp-8, npr-12, npr-13, npr-23, npr-4, npr-8, nprt-1, nra-2, nrde-2, nrde-4, nrx-1, nsf-1, nspc-17, nspf-1, nstp-10, nsun-1, nsun-5, ntl-11,
ntl-2.1, nubp-1, nucb-1, nud-1, num-1, nuo-1, nuo-2, nuo-6, nurf-1, nxf-1, nxt-1, obr-3, ocrl-1, oct-2, odr-2, ogt-1, oig-4, ooc-3, orc-3, orc-5, osm-10, ostf-4, otub-2, paa-1, pabp-2,
pacs-1, pafo-1, pak-1, pals-22, pals-27, pamn-1, paqr-1, par-1, par-2, par-3, par-5, parp-1, pas-2, pas-3, pas-4, pas-7, pash-1, patr-1, pbo-1, pbrm-1, pbs-1, pbs-2, pbs-3, pbs-7, pcaf-1,
pcca-1, pcdr-1, pcm-1, pcmd-1, pcn-1, pcrg-1, pct-1, pde-12, pde-2, pde-4, pde-6, pdfr-1, pdhk-2, pdi-2, pdi-3, pdi-6, pdl-1, peli-1, pellino, pen-2, perm-3, pes-9, pfd-1, pfd-3, pfd-4,
pfd-5, pfd-6, pfkb-1.2, pfs-2, pgal-1, pgap-1, pges-2, pghm-1, phb-1, phb-2, phf-10, phf-14, phf-34, phip-1, phm-2, pif-1, pig-1, piga-1, pigb-1, pigm-1, piit-1, piki-1, pinn-1, pir-1, pisy-1,
pkc-1, pkc-2, pld-1, plp-1, plp-2, plpp-1.3, plrg-1, pmk-2, pnc-1, pnn-1, pola-1, pole-1, pole-4, polh-1, polk-1, ppgn-1, pph-4.1, ppk-1, ppk-3, ppm-1.A, ppm-1.D, ppm-1.G, ppm-1.H, ppm-2, pqbp-1.1,
pqn-20, pqn-27, pqn-41, pqn-51, pqn-59, pqn-70, pqn-71, pqn-80, pqn-87, praf-3, prcc-1, pri-1, pri-2, prmn-1, prmt-1, prom-1, prp-19, prp-21, prp-8, prpf-4, prx-19, psf-2, ptp-1, ptp-2, ptp-3,
ptrn-1, puf-12, puf-9, pvf-1, pxd-1, pxf-1, pxn-2, rab-1, rab-14, rab-18, rab-19, rab-3, rab-37, rab-39, rab-5, rab-7, rab37, rabn-5, rack-1, rad-23, rae-1, ran-3, ran-4, ran-5, rbc-2,
rbd-1, rbf-1, rbg-1, rbg-2, rbg-3, rbm-12, rbm-25, rbm-28, rbm-39, rbm-42, rbm-5, rbmx-2, rbpl-1, rbr-2, rbx-2, rcor-1, rcq-5, rde-1, rde-10, rde-2, rde-3, rde-4, rde-8, rec-1, reps-1,
rer-1, ret-1, rfc-2, rfc-4, rfl-1, rfp-1, rft-2, rga-1, rga-6, rga-8, rgef-1, rgr-1, rgs-5, rgs-6, rha-2, rheb-1, rib-2, ric-19, ric-3, ric-4, ric-7, rict-1, rig-1, rig-5, rig-6,
rilp-1, riok-1, rlbp-1, rme-4, rmh-2, rnf-1, rnh-2, rnp-2, rnp-6, rocf-1, rod-1, rom-4, romo-1, rpa-2, rpac-19, rpb-10, rpb-11, rpb-3, rpb-6, rpb-7, rpc-1, rpi-2, rpia-1, rpl-11.2, rpl-12,
rpl-13, rpl-14, rpl-15, rpl-17, rpl-18, rpl-18A, rpl-21, rpl-22, rpl-23, rpl-23A.2, rpl-24, rpl-26, rpl-28, rpl-29, rpl-3, rpl-31, rpl-32, rpl-34, rpl-35, rpl-35A, rpl-36A, rpl-37A, rpl-38, rpl-39, rpl-4,
rpl-41.2, rpl-42, rpl-5, rpl-6, rpl-7A, rpl-8, rpl-9, rplp-0, rpn-11, rpn-12, rpn-13, rpn-2, rpn-3, rpn-5, rpn-6.1, rpn-7, rpn-8, rpn-9, rpoa-1, rpoa-2, rps-10, rps-12, rps-13, rps-15, rps-15A,
rps-17, rps-19, rps-2, rps-20, rps-21, rps-23, rps-24, rps-25, rps-26, rps-27, rps-27A, rps-28, rps-3, rps-3A, rps-4, rps-5, rps-6, rps-8, rps-9, rpsa-1, rpt-1, rpt-2, rpt-3, rpt-4, rrf-3,
rrp-1, rsa-1, rsa-2, rsf-1, rskn-1, rsl-24D1, rsp-1, rsp-2, rsp-3, rsp-6, rsp-7, rsp-8, rsr-1, rtfo-1, rund-1, ruvb-2, sacm-1L, sam-4, sams-3, san-1, sars-2, sas-4, sas-5, sas-6, sas-7,
sax-2, sax-7, sbt-1, scc-1, scc-2, scc-3, scl-23, sco-1, scpl-3, scyl-1, sdc-3, sdhd-1, sdz-1, sdz-38, sea-2, sec-12, sec-15, sec-16A.2, sec-22, sec-24.1, sec-3, sec-5, sec-61.B, sec-61.G, seip-1,
sel-12, sel-2, sem-5, sep-1, ser-1, ser-4, ser-5, ser-6, serp-1.1, set-11, set-16, set-21, set-26, set-3, set-4, sfrp-1, sft-1, sftb-2, sfxn-1.2, sgt-1, shc-1, shc-2, simr-1, sin-3, sip-1,
sir-2.1, ska-1, ska-3, skih-2, skpt-1, slc-17.4, slc-25A26, slc-25A42, slc-30A5, slc-30A9, slc-36.4, slo-1, slo-2, slrp-1, sly-1, sma-9, smc-4, smc-5, smg-1, smg-2, smg-8, smgl-1, smgl-2, smn-1, smoc-1,
smr-1, sms-2, smu-1, smu-2, sna-2, snap-1, snf-1, snf-6, snfc-5, snn-1, snpc-3.4, snpn-1, snr-1, snr-2, snr-4, snr-6, snr-7, snrp-40.1, snt-3, snt-4, snt-6, snu-66, snx-13, soc-2, sod-2,
soem-1, sol-2, somi-1, sop-2, sor-3, sorb-1, spas-1, spat-1, spat-2, spc-1, spcs-2, spd-5, spds-1, spe-17, spe-39, spe-48, spe-6, spg-20, spg-7, spk-1, spn-4, spp-13, spr-1, spr-2, spr-4,
spt-16, spt-5, sqd-1, sqv-1, sqv-6, sra-11, srab-24, srb-19, srbc-3, srd-4, sre-23, srh-16, srh-89, sri-18, sri-33, sri-5, srp-7, SRP54, srpa-68, srpa-72, srr-10, srsx-16, srt-61, srw-95, srx-125,
srz-42, srz-44, ssb-1, ssu-2, sta-1, stau-1, stdh-1, stg-1, sti-1, stip-1, stl-1, stn-1, sto-2, sto-4, sto-6, str-12, str-125, strl-1, strm-1, suca-1, sucg-1, sucl-1, suco-1, suds-3, suf-1,
sulp-1, sulp-8, sumv-1, sup-1, sup-35, sup-36, sup-9, supr-1, sur-2, sut-2, swp-1, swsn-1, swsn-3, swsn-6, swsn-9, swt-1, syd-1, syd-2, syd-9, syf-1, syf-2, sym-3, sym-4, syx-5, szy-20,
taap-1, taf-11.3, taf-12, taf-3, taf-4, taf-6.2, taf-8, tag-124, tag-196, tag-266, tag-267, tag-280, tag-281, tag-294, tag-340, tag-353, tag-65, tag-77, tasp-1, tba-2, tbb-1, tbb-2, tbc-14, tbc-18, tbc-3,
tbc-6, tbc-8, tbg-1, tcab-1, tctn-1, tdp-1, teg-1, teg-4, tent-5, tfg-1, tftc-1, thoc-7, tiar-2, tim-1, timm-17B.1, timm-23, tin-9.1, tin-9.2, tipn-1, tlf-1, tlk-1, tmbi-4, tmc-1, tmed-1, tmed-10,
tmed-13, tmed-3, tmem-107, toc-1, toe-1, tofu-5, tomm-20, top-2, tos-1, tppp-1, trap-2, trap-3, tre-1, tric-1B.2, trm-1, trm-2A, trp-1, trpp-10, trpp-4, trpp-6, trr-1, trx-2, try-3, try-5, tsp-12,
tsp-7, ttb-1, ttc-4, ttc-7, ttll-4, ttyh-1, tub-2, tufm-1, twf-2, twk-13, twk-40, twk-48, twk-49, twk-5, txbp-3, txdc-9, txt-19, tyra-2, uaf-2, uba-2, uba-5, ubc-20, ubc-25, ubc-3, ubc-6,
ubc-7, ubc-9, ubh-4, ubl-5, ubq-1, ubq-2, ubql-1, ubr-4, ubxn-1, ubxn-2, ucr-2.1, uev-1, ufc-1, ufd-2, ufd-3, uggt-1, ugt-50, unc-1, unc-103, unc-104, unc-108, unc-11, unc-112, unc-115, unc-116,
unc-119, unc-14, unc-16, unc-18, unc-26, unc-31, unc-32, unc-33, unc-36, unc-37, unc-38, unc-40, unc-42, unc-44, unc-45, unc-5, unc-50, unc-51, unc-58, unc-60, unc-61, unc-68, unc-69, unc-7, unc-73,
unc-76, unc-79, unc-80, unc-84, unc-85, upp-1, uri-1, urm-1, usip-1, usp-3, usp-39, usp-48, utp-20, vab-9, vars-1, vbh-1, vdac-1, vem-1, vha-12, vha-15, vha-16, vha-8, vha-9, vhp-1, vig-1,
vpr-1, vps-2, vps-20, vps-24, vps-25, vps-28, vps-32.1, vps-33.1, vps-36, vps-37, vps-4, vps-45, vps-50, vps-51, vps-60, wah-1, wapl-1, wdfy-3, wdr-20, wdr-46, wee-1.3, wht-3, wip-1, wrb-1, wrm-1,
wrt-3, wrt-5, wts-1, wve-1, wwp-1, xbp-1, xbx-6, xnd-1, xpb-1, xrep-4, Y73E7A.6, Y74C10AM.1, yif-1, zfh-2, zfp-1, zfp-3, zig-1, zig-8, zip-2, zip-4, zipt-1, zipt-11, zipt-9, znf-207, zoo-1,
ztf-7, ztf-9, zwl-1, zyg-1, zyg-8
